# Marginal Zone B-Cell Lymphoma

Organism: Homo sapiens
Source: DisGeNET, all sources
Class: Neoplastic Process

Score 0.1 to 0.3 (11):
BTNL2 IL2RA MGAT5 KALRN IKZF3 FBXW8 ZMIZ1 NCOA5 VMP1 ZBTB46 TSBP1-AS1

Score below 0.1, mostly text-mined (113):
- MYD88 (MYD88 innate immune signal transduction adaptor)
- BCL2 (BCL2 apoptosis regulator)
- BCL6 (BCL6 transcription repressor)
- TNFAIP3 (TNF alpha induced protein 3)
- MALT1 (MALT1 paracaspase)
- CCND1 (cyclin D1)
- MS4A1 (membrane spanning 4-domains A1)
- MME (membrane metalloendopeptidase)
- KRT20 (keratin 20)
- BIRC3 (baculoviral IAP repeat containing 3)
- LAIR1 (leukocyte associated immunoglobulin like receptor 1)
- MYC (MYC proto-oncogene, bHLH transcription factor)
- SMUG1 (single-strand-selective monofunctional uracil-DNA glycosylase 1)
- IGHV3OR16-7 (immunoglobulin heavy variable 3/OR16-7 (pseudogene))
- IGHV3-69-1 (immunoglobulin heavy variable 3-69-1 (pseudogene))
- FCRL4 (Fc receptor like 4)
- LOC390714
- LOC102723407 (immunoglobulin heavy variable 4-38-2-like)
- LOC102724971 (putative V-set and immunoglobulin domain-containing-like protein IGHV4OR15-8)
- LOC105379528
- FAS (Fas cell surface death receptor)
- GPR34 (G protein-coupled receptor 34)
- IGH (immunoglobulin heavy locus)
- TP53 (tumor protein p53)
- AKT1 (AKT serine/threonine kinase 1)
- RHOH (ras homolog family member H)
- ARR3 (arrestin 3)
- ATM (ATM serine/threonine kinase)
- CXCR5 (C-X-C motif chemokine receptor 5)
- C1QC (complement C1q C chain)
- CASP3 (caspase 3)
- CASP8 (caspase 8)
- CASP10 (caspase 10)
- CASR (calcium sensing receptor)
- CD19 (CD19 molecule)
- CDH1 (cadherin 1)
- CDKN1B (cyclin dependent kinase inhibitor 1B)
- CDKN2A (cyclin dependent kinase inhibitor 2A)
- CXADR (CXADR cell adhesion molecule)
- DSP (desmoplakin)
- FCER2 (Fc epsilon receptor II)
- CXCR3 (C-X-C motif chemokine receptor 3)
- HLA-B (major histocompatibility complex, class I, B)
- HLA-G (major histocompatibility complex, class I, G)
- ICAM1 (intercellular adhesion molecule 1)
- IFNGR2 (interferon gamma receptor 2)
- IL7R (interleukin 7 receptor)
- IL12A (interleukin 12A)
- IL13 (interleukin 13)
- IRF4 (interferon regulatory factor 4)
- JAK2 (Janus kinase 2)
- STMN1 (stathmin 1)
- LMO2 (LIM domain only 2)
- LPL (lipoprotein lipase)
- MAD2L1 (mitotic arrest deficient 2 like 1)
- MCL1 (MCL1 apoptosis regulator, BCL2 family member)
- MDM2 (MDM2 proto-oncogene)
- MLH1 (mutL homolog 1)
- MNDA (myeloid cell nuclear differentiation antigen)
- CD200 (CD200 molecule)
- MXI1 (MAX interactor 1, dimerization protein)
- NBN (nibrin)
- NDUFS4 (NADH:ubiquinone oxidoreductase subunit S4)
- NOS1 (nitric oxide synthase 1)
- NOS2 (nitric oxide synthase 2)
- NOTCH2 (notch receptor 2)
- ROR1 (ROR family WNT receptor 1)
- PAX5 (paired box 5)
- PIK3CA (phosphatidylinositol-4,5-bisphosphate 3-kinase catalytic subunit alpha)
- PIK3CB (phosphatidylinositol-4,5-bisphosphate 3-kinase catalytic subunit beta)
- PIK3CD (phosphatidylinositol-4,5-bisphosphate 3-kinase catalytic subunit delta)
- PIK3CG (phosphatidylinositol-4,5-bisphosphate 3-kinase catalytic subunit gamma)
- PRKAR1A (protein kinase cAMP-dependent type I regulatory subunit alpha)
- PTPRJ (protein tyrosine phosphatase receptor type J)
- SOX11 (SRY-box transcription factor 11)
- SPG7 (SPG7 matrix AAA peptidase subunit, paraplegin)
- SPN (sialophorin)
- TLR1 (toll like receptor 1)
- TLR2 (toll like receptor 2)
- TNF (tumor necrosis factor)
- TRAF3 (TNF receptor associated factor 3)
- TYMS (thymidylate synthetase)
- VCAM1 (vascular cell adhesion molecule 1)
- CXCR4 (C-X-C motif chemokine receptor 4)
- CLLS2 (Disrupted in B-cell neoplasia)
- CDR3 (Cerebellar degeneration-related autoantigen-3)
- BCL10 (BCL10 immune signaling adaptor)
- KNTC1 (kinetochore associated 1)
- NR1I3 (nuclear receptor subfamily 1 group I member 3)
- ABCB6 (ATP binding cassette subfamily B member 6 (LAN blood group))
- RAD50 (RAD50 double strand break repair protein)
- TRIM13 (tripartite motif containing 13)
- TLR6 (toll like receptor 6)
- CIB1 (calcium and integrin binding 1)
- PDLIM5 (PDZ and LIM domain 5)
- FOXP1 (forkhead box P1)
- CRNN (cornulin)
- RTEL1 (regulator of telomere elongation helicase 1)
- NLRP2 (NLR family pyrin domain containing 2)
- AICDA (activation induced cytidine deaminase)
- TLR10 (toll like receptor 10)
- CARD11 (caspase recruitment domain family member 11)
- PWWP3A (PWWP domain containing 3A, DNA repair factor)
- DRC1 (dynein regulatory complex subunit 1)
- FCRL1 (Fc receptor like 1)
- BTLA (B and T lymphocyte associated)
- GCSAM (germinal center associated signaling and motility)
- SLC35B2 (solute carrier family 35 member B2)
- MIR150 (microRNA 150)
- MIR155 (microRNA 155)
- CXADRP1 (CXADR pseudogene 1)
- MEF2B (myocyte enhancer factor 2B)
- SAMD9L (sterile alpha motif domain containing 9 like)

UMLS: C1367654
